microRNA set: Acute cerebral ischemia
Species: Homo sapiens
Database: miEAA, MNDR precursor

microRNAs (1):
hsa-mir-210
